GINS3 (Homo sapiens): relations recorded in curated interaction databases

GINS3 interacts with ABHD14A (BioGRID) [PMID 22863883]; BAG6 (IntAct) [PMID 32814053]; BRD4 (BioGRID) [PMID 32416067]; BZW2 (BioGRID) [PMID 22863883]; CAPN1 (BioGRID) [PMID 22863883]; CD2BP2 (BioGRID) [PMID 22939629]; CDC14B (BioGRID) [PMID 33961781]; CDC45 (BioGRID) [PMID 23364835, 33961781]; CFTR (IntAct) [PMID 35156780]; CLSPN (IntAct/BioGRID) [PMID 26186194, 28514442, 33961781]; CPLX1 (BioGRID) [PMID 22939629]; CSE1L (BioGRID) [PMID 22863883]; CSNK1G2 (IntAct/BioGRID) [PMID 28514442, 33961781]; CTNNA3 (IntAct/BioGRID) [PMID 32296183]; CTPS1 (BioGRID) [PMID 22863883]; DCPS (BioGRID) [PMID 22863883]; DIABLO (BioGRID) [PMID 35831314]; DNAJB3 (BioGRID) [PMID 33961781]; DNAJB6 (IntAct) [PMID 32814053]; DNALI1 (IntAct) [PMID 32814053]; DONSON (BioGRID) [PMID 28191891]; ECHS1 (BioGRID) [PMID 22863883]; EIF6 (BioGRID) [PMID 22863883]; EN1 (BioGRID) [PMID 33961781]; FAS (BioGRID) [PMID 34917906].
GINS3 interacts with GDI1 (BioGRID) [PMID 22863883]; GINS1 (IntAct/DIP/BioGRID) [PMID 17417653, 17652513, 21705323, 26186194, 26344197, 28514442 and 2 more]; GINS2 (IntAct/DIP/BioGRID) [PMID 17417653, 17652513, 21705323, 22939629, 26186194, 26344197 and 3 more]; GINS4 (IntAct/DIP/BioGRID) [PMID 17417653, 17652513, 21705323, 22939629, 26186194, 26344197 and 4 more]; GSS (BioGRID) [PMID 22863883]; GTF2E2 (IntAct/BioGRID) [PMID 28514442]; H2AC4 (BioGRID) [PMID 33961781]; H2AC8 (BioGRID) [PMID 33961781]; H2AX (IntAct/BioGRID) [PMID 28514442, 33961781]; H2BC1 (IntAct/BioGRID) [PMID 28514442]; H2BC10 (BioGRID) [PMID 33961781]; H2BC4 (BioGRID) [PMID 33961781]; H2BC6 (BioGRID) [PMID 33961781]; H2BC7 (BioGRID) [PMID 33961781]; H2BC8 (BioGRID) [PMID 33961781]; H3-3A (BioGRID) [PMID 33961781]; H3-3B (BioGRID) [PMID 33961781]; H3C1 (BioGRID) [PMID 33961781]; H3C10 (BioGRID) [PMID 33961781]; H3C11 (BioGRID) [PMID 33961781]; H3C12 (BioGRID) [PMID 33961781]; H3C2 (BioGRID) [PMID 33961781]; H3C3 (BioGRID) [PMID 33961781]; H3C4 (BioGRID) [PMID 33961781]; H3C6 (BioGRID) [PMID 33961781].
GINS3 interacts with H3C7 (BioGRID) [PMID 33961781]; H3C8 (BioGRID) [PMID 33961781]; HNF4A (BIND) [PMID 14988562]; HSP90AA1 (BioGRID) [PMID 35831314]; HSPA9 (BioGRID) [PMID 22863883]; ICAM5 (IntAct) [PMID 32814053]; IGBP1 (BioGRID) [PMID 22939629]; KLF11 (IntAct) [PMID 32814053]; KRT80 (IntAct/BioGRID) [PMID 32296183]; MAFB (BioGRID) [PMID 31822558]; MCM2 (IntAct/DIP/BioGRID) [PMID 19805216, 26186194, 33961781]; MCM6 (IntAct/DIP) [PMID 19805216]; MCM7 (IntAct/BioGRID) [PMID 26186194, 28514442, 33961781]; MEOX2 (BioGRID) [PMID 26871637]; MSN (BioGRID) [PMID 22863883]; MYC (BioGRID) [PMID 30415952]; MYO15B (BioGRID) [PMID 32296183]; NUP58 (IntAct) [PMID 32814053]; PAFAH1B2 (BioGRID) [PMID 22863883]; PFAS (BioGRID) [PMID 22863883]; PPP5C (BioGRID) [PMID 22863883]; PRKN (BioGRID) [PMID 35256949]; PTP4A1 (BioGRID) [PMID 33961781]; RAP1GDS1 (BioGRID) [PMID 22863883]; RECQL4 (BioGRID) [PMID 19696745, 29229926].
GINS3 interacts with RFC2 (BioGRID) [PMID 26344197]; SMARCD1 (IntAct/BioGRID) [PMID 32296183]; SP110 (BioGRID) [PMID 31753913]; SPANXN4 (BioGRID) [PMID 33961781]; SSRP1 (IntAct/BioGRID) [PMID 28514442, 33961781, 35271311]; TIMELESS (IntAct/BioGRID) [PMID 26186194, 28514442, 33961781]; TIPIN (IntAct/BioGRID) [PMID 26186194, 28514442, 33961781]; TRAPPC6A (IntAct/BioGRID) [PMID 32296183]; TRIM67 (BioGRID) [PMID 36215168]; UQCRB (IntAct) [PMID 32814053]; VAC14 (IntAct/BioGRID) [PMID 26871637, 32296183]; VCL (BioGRID) [PMID 22863883]; WDHD1 (BioGRID) [PMID 26344197]; ZC3H15 (BioGRID) [PMID 26344197].
GINS3 is in a complex with GINS1 (IntAct/CORUM) [PMID 14681455, 17170760, 17467990, 17557111, 28071757]; GINS2 (IntAct/CORUM) [PMID 14681455, 17170760, 17467990, 17557111, 28071757]; GINS4 (IntAct/CORUM) [PMID 14681455, 17170760, 17467990, 17557111, 28071757].